Organism: Schizosaccharomyces pombe
Source: PomBase single-locus phenotype annotations

Genes whose perturbation gives this phenotype (10):
- amk2 (serine/threonine protein kinase AMPK (beta) regulatory subunit Amk2): amk2delta (deletion, cell growth assay) PMID:21680738
- atp1 (F1F0 ATP synthase subunit alpha): atp1delta (deletion, cell growth assay) PMID:27664110
- cgs1 (cAMP-dependent protein kinase regulatory subunit Cgs1): cgs1delta (deletion, cell growth assay) PMID:31030285
- coq12 (NADH-dependent flavin oxidoreductase): coq12delta (deletion, cell growth assay) PMID:37156397
- fbp1 (fructose-1,6-bisphosphatase Fbp1): fbp1delta (deletion, cell growth assay) PMID:22370953; fbp1delta (deletion, cell growth assay) PMID:2157626
- gld1 (glycerol dehydrogenase Gld1): gld1delta (deletion, cell growth assay) PMID:22370953
- msp1 (dynamin family GTPase Msp1): msp1-P300S (amino_acid_mutation, Not assayed or wild type, cell growth assay) PMID:27664110
- ppr8 (PPR repeat-containing protein Ppr8): ppr8delta (deletion, cell growth assay) PMID:21727087
- pth3 (peptide release factor): pth3delta (deletion, cell growth assay) PMID:23892058
- ssp2 (AMP-activated serine/threonine-protein kinase catalytic subunit Ssp2): ssp2delta (deletion, cell growth assay) PMID:21680738

Further genes annotated to more specific terms (17):
- dps1 (decaprenyl diphosphate synthase subunit Dps1)
- dlp1 (decaprenyl diphosphate synthase subunit 2 Dlp1)
- ppt1 (para-hydroxybenzoate--polyprenyltransferase Ppt1)
- oxa102 (translocase Oxa101)
- coq4 (ubiquinone biosynthesis protein Coq4)
- coq6 (monooxygenase Coq6)
- coq8 (protein kinase COQ8)
- atp3 (F1-ATPase gamma subunit atp3)
- ctr5 (Cu transporter complex subunit Ctr5)
- anc1 (ATP:ADP antiporter Anc1)
- coq9 (ubiquinone biosynthesis protein Coq9)
- coq3 (hexaprenyldihydroxybenzoate methyltransferase Coq3)
- ctr4 (Cu(2+) transporter complex subunit Ctr4)
- coq5 (C-methytransferase)
- pos5 (NADH kinase Pos5)
- coq7 (ubiquinone biosynthesis protein Coq7)
- atp2 (F1F0 ATP synthase subunit beta)

Phenotype: decreased cell population growth on glycerol/ethanol carbon source
A vegetative cell population growth phenotype in which cell growth is decreased relative to normal in a medium containing glycerol and ethanol as the carbon sources.
Identifier: FYPO:0000442
Synonyms: decreased cell growth on glycerol plus ethanol; decreased vegetative cell growth on glycerol/ethanol carbon source
Parent terms: is a decreased vegetative cell population growth
Child terms with annotated genes: abolished cell population growth on glycerol/ethanol carbon source (18)
